Organism: Homo sapiens
Source: Enrichr library Pfam InterPro Domains
Set type: genes whose proteins contain a domain or belong to a family
Resource: ftp://ftp.ebi.ac.uk/pub/databases/interpro/

Genes (11):
CHCHD10 CHCHD2 CHCHD2P9 CHCHD3 CHCHD4 CHCHD5 CHCHD6 COA4 COX19 IPR010625 NDUFA8

Set: CHCH
